serotonergic neuron axon guidance
Bos taurus, Gene Ontology annotations

The chemotaxis process that directs the migration of an axon growth cone of a serotonergic neuron to a specific target site in response to a combination of attractive and repulsive cues.

Identifier: GO:0036515
Synonyms: 5-HT axon guidance; serotonergic axon guidance
Parent terms: is a axon guidance
Child terms with annotated genes: chemoattraction of serotonergic neuron axon (1)
Aspect: biological process
Evidence codes: IEA electronic annotation

Genes annotated directly (1):
- VANGL2 (VANGL planar cell polarity protein 2): involved in, IEA

Further genes annotated to more specific terms (1):
WNT5A
